RAD18 (Homo sapiens): relations recorded in curated interaction databases

RAD18 interacts with ACIN1 (BioGRID) [PMID 31076518]; ACSL3 (BioGRID) [PMID 27377895]; ACTA1 (BioGRID) [PMID 27377895]; ACTB (BioGRID) [PMID 27377895]; ACTBL2 (BioGRID) [PMID 27377895]; ACTN1 (BioGRID) [PMID 27377895]; ACTN4 (BioGRID) [PMID 27377895]; ACTR2 (BioGRID) [PMID 27377895]; ACTR3 (BioGRID) [PMID 27377895]; AFAP1 (BioGRID) [PMID 27377895]; AKAP17A (BioGRID) [PMID 31076518]; ALYREF (BioGRID) [PMID 31076518]; ANP32B (BioGRID) [PMID 31076518]; ANPEP (BioGRID) [PMID 27377895]; AP3B1 (BioGRID) [PMID 27377895]; APEX1 (BioGRID) [PMID 34079125]; APOBEC3C (BioGRID) [PMID 31076518]; ARGLU1 (BioGRID) [PMID 31076518]; ARHGEF2 (BioGRID) [PMID 27377895]; ARL6IP4 (BioGRID) [PMID 31076518]; ARRB2 (IntAct/BioGRID) [PMID 28514442, 33961781]; ARRDC3 (IntAct/BioGRID) [PMID 32296183]; ASNS (BioGRID) [PMID 27377895]; ATF2 (IntAct/BioGRID) [PMID 28514442, 33961781]; ATP1A1 (BioGRID) [PMID 27377895].
RAD18 interacts with ATP5F1B (IntAct/BioGRID) [PMID 30021884]; ATPAF1 (IntAct/BioGRID) [PMID 26496610]; ATXN1 (IntAct) [PMID 32814053]; AXL (BioGRID) [PMID 27377895]; BAG2 (BioGRID) [PMID 33961781]; BATF3 (IntAct/BioGRID) [PMID 28514442, 33961781]; BAZ1B (BioGRID) [PMID 31076518]; BCLAF1 (BioGRID) [PMID 31076518]; BPTF (BioGRID) [PMID 31076518]; BRCA1 (IntAct/BioGRID) [PMID 23901102, 25184681, 29656893]; BRD2 (BioGRID) [PMID 31076518]; BRD3 (BioGRID) [PMID 31076518]; BRD4 (BioGRID) [PMID 32416067]; BRIX1 (BioGRID) [PMID 31076518]; BUB3 (BioGRID) [PMID 31076518]; BUD13 (BioGRID) [PMID 31076518]; CALM1 (BioGRID) [PMID 31076518]; CALM2 (BioGRID) [PMID 31076518]; CALM3 (BioGRID) [PMID 31076518]; CALU (BioGRID) [PMID 27377895]; CAPZA1 (BioGRID) [PMID 27377895]; CAPZA2 (BioGRID) [PMID 27377895]; CAPZB (BioGRID) [PMID 27377895]; CAV1 (BioGRID) [PMID 27377895]; CAVIN1 (IntAct/BioGRID) [PMID 26496610, 27377895].
RAD18 interacts with CBX3 (BioGRID) [PMID 31076518, 34079125]; CCAR1 (BioGRID) [PMID 31076518]; CCDC97 (BioGRID) [PMID 31076518]; CCNK (BioGRID) [PMID 31076518]; CCP110 (IntAct) [PMID 35709258]; CCT6A (BioGRID) [PMID 27377895]; CD2BP2 (BioGRID) [PMID 31076518]; CD44 (BioGRID) [PMID 27377895]; CD59 (BioGRID) [PMID 27377895]; CDC5L (IntAct/BioGRID) [PMID 20467437, 31076518]; CDC7 (BioGRID) [PMID 21098111]; CDC73 (BioGRID) [PMID 31076518]; CDK11B (BioGRID) [PMID 31076518]; CDK12 (BioGRID) [PMID 31076518]; CDK8 (IntAct/BioGRID) [PMID 29568061]; CENPA (BioGRID) [PMID 34079125]; CERK (IntAct/BioGRID) [PMID 26496610]; CFAP20 (BioGRID) [PMID 31076518]; CHAMP1 (BioGRID) [PMID 31076518]; CHD1 (BioGRID) [PMID 27377895]; CHD4 (BioGRID) [PMID 31076518]; CLK2 (BioGRID) [PMID 31076518]; CLK3 (BioGRID) [PMID 31076518]; CLTC (BioGRID) [PMID 27377895]; CNOT9 (BioGRID) [PMID 29395067].
RAD18 interacts with COIL (BioGRID) [PMID 34079125]; COPB2 (BioGRID) [PMID 27377895]; COPG1 (BioGRID) [PMID 27377895]; CORO1C (BioGRID) [PMID 27377895]; CPD (BioGRID) [PMID 22902628]; CPSF1 (BioGRID) [PMID 31076518]; CPSF2 (BioGRID) [PMID 31076518]; CPSF3 (BioGRID) [PMID 31076518]; CPSF4 (BioGRID) [PMID 31076518]; CPSF6 (BioGRID) [PMID 31076518]; CPSF7 (BioGRID) [PMID 31076518]; CREM (IntAct/BioGRID) [PMID 26496610]; CRTAP (BioGRID) [PMID 31076518]; CSE1L (BioGRID) [PMID 27377895]; CSNK2A1 (BioGRID) [PMID 31076518]; CSNK2A2 (BioGRID) [PMID 31076518]; CSNK2B (BioGRID) [PMID 31076518]; CT45A5 (BioGRID) [PMID 33961781]; CTCF (BioGRID) [PMID 31076518]; CTNNA1 (BioGRID) [PMID 27377895]; CTNNB1 (BioGRID) [PMID 27377895]; CTNNBL1 (BioGRID) [PMID 31076518]; CTNND1 (BioGRID) [PMID 27377895]; CTR9 (BioGRID) [PMID 31076518]; CTTN (BioGRID) [PMID 27377895].
RAD18 interacts with CWC22 (BioGRID) [PMID 31076518]; DAP3 (BioGRID) [PMID 31076518]; DARS1 (BioGRID) [PMID 27377895]; DAZAP2 (IntAct/BioGRID) [PMID 32296183]; DBF4 (BioGRID) [PMID 24240236]; DBN1 (BioGRID) [PMID 27377895]; DDX1 (BioGRID) [PMID 31076518]; DDX23 (BioGRID) [PMID 31076518]; DDX54 (BioGRID) [PMID 31076518]; DHX30 (BioGRID) [PMID 31076518]; DNAJC8 (BioGRID) [PMID 31076518]; DNAJC9 (BioGRID) [PMID 31076518]; DNMT3A (BioGRID) [PMID 31076518]; DTL (BioGRID) [PMID 23555860]; DYNC1H1 (BioGRID) [PMID 27377895]; DYRK1A (BioGRID) [PMID 31024071]; DZIP3 (IntAct/BioGRID) [PMID 22493164]; EBNA1BP2 (BioGRID) [PMID 31076518]; ECT2 (BioGRID) [PMID 22990118]; EEF1A1 (BioGRID) [PMID 27377895]; EIF1AX (BioGRID) [PMID 31076518]; EIF2S2 (BioGRID) [PMID 27377895]; ELOA (BioGRID) [PMID 36376892]; EPB41L2 (BioGRID) [PMID 27377895]; EPHA2 (BioGRID) [PMID 27377895].
RAD18 interacts with EPRS1 (BioGRID) [PMID 27377895]; ERBIN (BioGRID) [PMID 27377895]; FAM120A (BioGRID) [PMID 31076518]; FAM133B (BioGRID) [PMID 31076518]; FANCD2 (BioGRID) [PMID 20967207, 21355096, 25893307]; FANCI (BioGRID) [PMID 21355096]; FIP1L1 (BioGRID) [PMID 31076518]; FLNC (BioGRID) [PMID 27377895]; FLOT1 (BioGRID) [PMID 27377895]; GCN1 (BioGRID) [PMID 27377895]; GNAI2 (BioGRID) [PMID 27377895]; GNAS (BioGRID) [PMID 27377895]; GNB1 (BioGRID) [PMID 27377895]; GNB2 (BioGRID) [PMID 27377895]; GNG12 (BioGRID) [PMID 27377895]; GOLGA2 (IntAct/BioGRID) [PMID 32296183]; GOLGA8G (BioGRID) [PMID 33961781]; H1-0 (BioGRID) [PMID 31076518]; H1-10 (BioGRID) [PMID 31076518]; H1-3 (BioGRID) [PMID 31076518]; H2AC1 (BioGRID) [PMID 21858012]; H2AC20 (IntAct/BioGRID) [PMID 24981860]; H2AC25 (BioGRID) [PMID 31076518]; H2AC4 (IntAct/BioGRID) [PMID 24981860, 33508099]; H2AC7 (BioGRID) [PMID 31076518].
RAD18 interacts with H2AC8 (IntAct/BioGRID) [PMID 24981860, 33508099]; H2AZ1 (BioGRID) [PMID 27377895, 28506460]; H2AZ2 (BioGRID) [PMID 31076518]; H2BC10 (BioGRID) [PMID 34079125]; H2BC26 (BioGRID) [PMID 31076518]; H2BC4 (BioGRID) [PMID 34079125]; H2BC6 (BioGRID) [PMID 34079125]; H2BC7 (BioGRID) [PMID 34079125]; H2BC8 (BioGRID) [PMID 34079125]; H3-3A (BioGRID) [PMID 36089195]; H3-3B (BioGRID) [PMID 36089195]; H3C1 (IntAct/BioGRID) [PMID 24981860, 29568061, 36089195]; H3C10 (IntAct/BioGRID) [PMID 24981860, 29568061, 36089195]; H3C11 (IntAct/BioGRID) [PMID 24981860, 29568061, 36089195]; H3C12 (IntAct/BioGRID) [PMID 24981860, 29568061, 36089195]; H3C13 (IntAct/BioGRID) [PMID 24981860, 31076518]; H3C14 (IntAct/BioGRID) [PMID 24981860, 31076518]; H3C15 (IntAct/BioGRID) [PMID 24981860, 31076518]; H3C2 (IntAct/BioGRID) [PMID 24981860, 29568061, 36089195]; H3C3 (IntAct/BioGRID) [PMID 24981860, 29568061, 36089195]; H3C4 (IntAct/BioGRID) [PMID 24981860, 29568061, 36089195]; H3C6 (IntAct/BioGRID) [PMID 24981860, 29568061, 36089195]; H3C7 (IntAct/BioGRID) [PMID 24981860, 29568061, 36089195]; H3C8 (IntAct/BioGRID) [PMID 24981860, 29568061, 36089195]; H4C1 (BioGRID) [PMID 30804502, 31076518].
RAD18 interacts with H4C11 (BioGRID) [PMID 30804502, 31076518]; H4C12 (BioGRID) [PMID 30804502, 31076518]; H4C13 (BioGRID) [PMID 30804502, 31076518]; H4C14 (BioGRID) [PMID 30804502, 31076518]; H4C15 (BioGRID) [PMID 30804502, 31076518]; H4C16 (BioGRID) [PMID 30804502, 31076518]; H4C2 (BioGRID) [PMID 30804502, 31076518]; H4C3 (BioGRID) [PMID 30804502, 31076518]; H4C4 (BioGRID) [PMID 30804502, 31076518]; H4C5 (BioGRID) [PMID 30804502, 31076518]; H4C6 (BioGRID) [PMID 30804502, 31076518]; H4C8 (BioGRID) [PMID 30804502, 31076518]; H4C9 (BioGRID) [PMID 30804502, 31076518]; HADHA (BioGRID) [PMID 27377895]; HDGFL2 (BioGRID) [PMID 31076518]; HIRIP3 (BioGRID) [PMID 31076518]; HK2 (IntAct/BioGRID) [PMID 26496610]; HLTF (IntAct/DIP/BioGRID/HPRD) [PMID 18316726, 18719106, 21396873, 23555860, 25023518]; HNRNPUL1 (BioGRID) [PMID 31076518]; HP1BP3 (BioGRID) [PMID 31076518]; HSPA1A (BioGRID) [PMID 27377895, 31076518, 32687490, 33961781]; HSPA1B (BioGRID) [PMID 27377895, 31076518, 32687490, 33961781]; HSPA7 (BioGRID) [PMID 27377895, 31076518, 32687490, 33961781]; HSPA9 (BioGRID) [PMID 27377895]; HSPD1 (BioGRID) [PMID 27377895].
RAD18 interacts with IARS1 (BioGRID) [PMID 27377895]; IK (BioGRID) [PMID 31076518]; IPO7 (BioGRID) [PMID 27377895]; IRF9 (IntAct/BioGRID) [PMID 28514442, 33961781]; ISL2 (BioGRID) [PMID 33961781]; ITGA3 (BioGRID) [PMID 27377895]; ITGB1 (BioGRID) [PMID 27377895]; ITSN1 (IntAct/BioGRID) [PMID 26496610]; IWS1 (BioGRID) [PMID 31076518]; JPH4 (IntAct/BioGRID) [PMID 28514442, 33961781]; JUN (IntAct) [PMID 25609649]; JUNB (IntAct/BioGRID) [PMID 28514442, 33961781]; KARS1 (BioGRID) [PMID 27377895]; KCNE3 (BioGRID) [PMID 33961781]; KHSRP (BioGRID) [PMID 31076518]; KLHDC3 (IntAct/BioGRID) [PMID 28514442, 33961781]; KPNA2 (BioGRID) [PMID 31076518]; LARS1 (BioGRID) [PMID 27377895]; LENG8 (BioGRID) [PMID 31076518]; LEO1 (BioGRID) [PMID 31076518]; LIMA1 (BioGRID) [PMID 27377895]; LIN7C (IntAct/BioGRID) [PMID 26496610]; LLGL1 (IntAct) [PMID 24366813]; LLGL2 (IntAct/BioGRID) [PMID 24366813, 28514442, 33961781]; LMO7 (BioGRID) [PMID 27377895].
RAD18 interacts with LRPPRC (BioGRID) [PMID 27377895]; LUC7L (BioGRID) [PMID 31076518]; LUC7L3 (BioGRID) [PMID 31076518]; MACROH2A1 (BioGRID) [PMID 31076518]; MACROH2A2 (BioGRID) [PMID 31076518]; MAFB (BioGRID) [PMID 31822558]; MAGEA4 (IntAct/BioGRID) [PMID 26186194, 27377895, 28514442, 32296183, 33961781]; MAGED2 (BioGRID) [PMID 27377895]; MAGOHB (BioGRID) [PMID 31076518]; MAP3K1 (BioGRID) [PMID 25260751]; MAPK8 (BioGRID) [PMID 22456510]; MARS1 (BioGRID) [PMID 27377895]; MCM3 (BioGRID) [PMID 27377895]; MFAP1 (BioGRID) [PMID 31076518]; MLKL (IntAct/BioGRID) [PMID 21988832]; MRE11 (BioGRID) [PMID 35459258]; MRPS23 (BioGRID) [PMID 31076518]; MRPS7 (BioGRID) [PMID 31076518]; MRPS9 (BioGRID) [PMID 31076518]; MSH2 (BioGRID) [PMID 27377895]; MTA2 (BioGRID) [PMID 31076518]; MYH10 (BioGRID) [PMID 27377895]; MYH14 (BioGRID) [PMID 31076518]; MYH9 (BioGRID) [PMID 27377895]; MYL12A (BioGRID) [PMID 31076518].
RAD18 interacts with MYL12B (BioGRID) [PMID 27377895]; MYO1B (BioGRID) [PMID 27377895]; MYO1C (BioGRID) [PMID 27377895]; MYO1E (BioGRID) [PMID 35831314]; NAP1L1 (BioGRID) [PMID 31076518]; NBN (BioGRID) [PMID 21884979, 35459258]; NCBP1 (BioGRID) [PMID 31076518]; NCL (BioGRID) [PMID 31076518]; NCOA5 (BioGRID) [PMID 31076518]; NHLH1 (IntAct/BioGRID) [PMID 35140242]; NKAP (BioGRID) [PMID 31076518]; NOLC1 (BioGRID) [PMID 31076518]; NOP56 (BioGRID) [PMID 31076518]; NOP58 (BioGRID) [PMID 31076518]; NPM1 (BioGRID) [PMID 31076518]; NT5E (BioGRID) [PMID 27377895]; NUDT21 (BioGRID) [PMID 31076518]; ORC2 (IntAct/BioGRID) [PMID 22681887, 32296183]; PARP1 (BioGRID) [PMID 31076518, 34079125]; PARP2 (BioGRID) [PMID 31076518]; PAXBP1 (BioGRID) [PMID 31076518]; PCBP1 (BioGRID) [PMID 31076518]; PCGF6 (IntAct/BioGRID) [PMID 22493164]; PCID2 (BioGRID) [PMID 31076518]; PCNA (DIP/BioGRID/HPRD) [PMID 15359278, 17108083, 17720710, 18245774, 18316726, 18363965 and 22 more].
RAD18 interacts with PCNP (BioGRID) [PMID 31076518]; PDCD5 (IntAct/BioGRID) [PMID 32296183]; PDCD7 (BioGRID) [PMID 31076518]; PDS5A (BioGRID) [PMID 27377895]; PER1 (BioGRID) [PMID 33961781]; PHF5A (BioGRID) [PMID 31076518]; PHGDH (BioGRID) [PMID 27377895]; PIP4K2A (IntAct/BioGRID) [PMID 28514442, 33961781]; PLAUR (BioGRID) [PMID 27377895]; PLCD3 (BioGRID) [PMID 33961781]; PLEKHA2 (BioGRID) [PMID 33961781]; PLEKHA4 (BioGRID) [PMID 31091453]; PNISR (BioGRID) [PMID 31076518]; POGZ (BioGRID) [PMID 31076518]; POLH (BioGRID/HPRD) [PMID 15359278, 16824193, 18363965, 21098111, 21396873, 23345618 and 1 more]; POLK (BioGRID) [PMID 16611994, 21396873]; POLN (BioGRID) [PMID 16611994, 22456510]; POP1 (BioGRID) [PMID 31076518]; PPIG (BioGRID) [PMID 31076518]; PPIH (BioGRID) [PMID 31076518]; PPP1CA (BioGRID) [PMID 31076518]; PPP1CB (BioGRID) [PMID 27377895, 31076518]; PPP1CC (BioGRID) [PMID 27377895]; PPP1R10 (BioGRID) [PMID 31076518]; PPP1R9B (BioGRID) [PMID 27377895].
RAD18 interacts with PRKDC (BioGRID) [PMID 27377895]; PRP4K (BioGRID) [PMID 31076518]; PRPF3 (BioGRID) [PMID 31076518]; PRPF31 (BioGRID) [PMID 31076518]; PRPF38A (BioGRID) [PMID 31076518]; PRPF38B (BioGRID) [PMID 31076518]; PRPF4 (BioGRID) [PMID 31076518]; PRPF6 (BioGRID) [PMID 31076518]; PRRC2C (BioGRID) [PMID 31076518]; PRSS3 (IntAct/BioGRID) [PMID 24981860]; PSMA3 (BioGRID) [PMID 27377895]; PSME3 (IntAct/BioGRID) [PMID 26186194, 28514442, 33961781]; RAD50 (BioGRID) [PMID 35459258]; RAD51 (BioGRID) [PMID 19396164, 25893307]; RARA (BioGRID) [PMID 31076518]; RARS1 (BioGRID) [PMID 27377895]; RBBP4 (BioGRID) [PMID 31076518]; RBBP6 (BioGRID) [PMID 31076518]; RBBP7 (BioGRID) [PMID 27377895]; RBM10 (BioGRID) [PMID 31076518]; RBM15 (BioGRID) [PMID 31076518]; RBM15B (BioGRID) [PMID 31076518]; RBM17 (BioGRID) [PMID 31076518]; RBM26 (BioGRID) [PMID 31076518]; RBM42 (BioGRID) [PMID 31076518].
RAD18 interacts with RBM5 (BioGRID) [PMID 31076518]; RBM8A (BioGRID) [PMID 31076518]; RBMX2 (BioGRID) [PMID 31076518]; RBMXL1 (BioGRID) [PMID 31076518]; RCC2 (BioGRID) [PMID 31076518]; RCHY1 (BioGRID) [PMID 34091597]; RCN1 (BioGRID) [PMID 27377895]; RECQL4 (BioGRID) [PMID 29229926]; REV1 (HPRD) [PMID 16824193]; RFC2 (BioGRID) [PMID 18245774]; RHNO1 (BioGRID) [PMID 21659603]; RNF4 (BioGRID) [PMID 29180619]; RNPC3 (BioGRID) [PMID 31076518]; RO60 (BioGRID) [PMID 31076518]; RPA1 (BioGRID) [PMID 35459258]; RPL10A (BioGRID) [PMID 22939629]; RPL31 (BioGRID) [PMID 34079125]; RPL35 (BioGRID) [PMID 31076518]; RPN1 (BioGRID) [PMID 27377895]; RPS2 (IntAct/BioGRID) [PMID 26186194, 28514442]; RPS6 (BioGRID) [PMID 31076518]; RRP1 (BioGRID) [PMID 31076518]; RSF1 (BioGRID) [PMID 31076518]; RSL1D1 (BioGRID) [PMID 27377895]; RTCB (BioGRID) [PMID 31076518].
RAD18 interacts with RTRAF (BioGRID) [PMID 31076518]; RUNX1 (BioGRID) [PMID 28533407]; RUVBL1 (BioGRID) [PMID 27377895]; RUVBL2 (BioGRID) [PMID 27377895]; SAFB (BioGRID) [PMID 31076518]; SAFB2 (BioGRID) [PMID 31076518]; SAP18 (BioGRID) [PMID 31076518]; SAP30BP (BioGRID) [PMID 31076518]; SART1 (BioGRID) [PMID 31076518]; SART3 (BioGRID) [PMID 29590477]; SCAF1 (BioGRID) [PMID 31076518]; SCAF11 (BioGRID) [PMID 31076518]; SCAF4 (BioGRID) [PMID 31076518]; SEC61B (BioGRID) [PMID 35271311]; SERBP1 (BioGRID) [PMID 31076518]; SET (BioGRID) [PMID 31076518]; SETD1A (BioGRID) [PMID 31076518]; SF3B5 (BioGRID) [PMID 31076518]; SFSWAP (BioGRID) [PMID 31076518]; SHPRH (IntAct/DIP/BioGRID) [PMID 17108083, 21396873, 25023518]; SIPA1L3 (BioGRID) [PMID 27377895]; SIVA1 (BioGRID) [PMID 24958773]; SIX5 (BioGRID) [PMID 33961781]; SKIC8 (BioGRID) [PMID 31076518]; SLC2A1 (BioGRID) [PMID 27377895].
RAD18 interacts with SLC38A2 (BioGRID) [PMID 27377895]; SLC3A2 (BioGRID) [PMID 27377895]; SLC4A1AP (BioGRID) [PMID 31076518]; SLF1 (IntAct/BioGRID) [PMID 22036607, 24981860, 26496610, 33961781]; SLF2 (IntAct/BioGRID) [PMID 24981860, 26496610, 33961781]; SMARCA1 (BioGRID) [PMID 31076518]; SMARCA4 (BioGRID) [PMID 31076518]; SMARCA5 (BioGRID) [PMID 31076518]; SMARCC1 (BioGRID) [PMID 31076518]; SMC5 (IntAct) [PMID 36373674]; SMC6 (IntAct/BioGRID) [PMID 26496610]; SMU1 (BioGRID) [PMID 31076518]; SNIP1 (BioGRID) [PMID 31076518]; SNRNP40 (BioGRID) [PMID 31076518]; SNRNP48 (BioGRID) [PMID 31076518]; SNRPA (BioGRID) [PMID 31076518]; SNRPA1 (BioGRID) [PMID 31076518]; SNU13 (BioGRID) [PMID 31076518]; SNW1 (IntAct/BioGRID) [PMID 20467437, 31076518]; SP110 (BioGRID) [PMID 31753913]; SPANXN4 (BioGRID) [PMID 33961781]; SPEN (BioGRID) [PMID 31076518]; SPRTN (BioGRID) [PMID 22681887, 22902628]; SPTAN1 (BioGRID) [PMID 27377895]; SPTBN1 (BioGRID) [PMID 27377895].
RAD18 interacts with SPTY2D1 (BioGRID) [PMID 31076518]; SQSTM1 (BioGRID) [PMID 27377895]; SRGAP1 (IntAct/BioGRID) [PMID 26496610]; SRGAP3 (IntAct/BioGRID) [PMID 26496610]; SRP14 (IntAct/BioGRID) [PMID 24981860, 33961781]; SRP9 (IntAct/BioGRID) [PMID 28514442, 33961781]; SRPK1 (BioGRID) [PMID 31076518]; SRPK2 (BioGRID) [PMID 35831314]; SRRM2 (BioGRID) [PMID 16159877]; SRSF12 (BioGRID) [PMID 31076518]; SRSF4 (BioGRID) [PMID 31076518]; SRSF8 (BioGRID) [PMID 31076518]; SSRP1 (BioGRID) [PMID 31076518]; STRBP (BioGRID) [PMID 31076518]; SUB1 (BioGRID) [PMID 31076518]; SUGP1 (BioGRID) [PMID 31076518]; SUPT16H (BioGRID) [PMID 31076518]; SUPT6H (BioGRID) [PMID 31076518]; SVIL (BioGRID) [PMID 27377895]; SYMPK (BioGRID) [PMID 31076518]; SYT2 (BioGRID) [PMID 33961781]; TAF2 (BioGRID) [PMID 31076518]; TARDBP (IntAct) [PMID 32814053]; TAX1BP1 (IntAct/BioGRID) [PMID 25416956, 32296183]; TCEANC2 (IntAct/BioGRID) [PMID 28514442, 33961781].
RAD18 interacts with TCP1 (BioGRID) [PMID 27377895]; TERF2IP (BioGRID) [PMID 34079125]; TFIP11 (BioGRID) [PMID 31076518]; THRAP3 (BioGRID) [PMID 31076518]; TIMM44 (BioGRID) [PMID 27377895]; TIMM50 (BioGRID) [PMID 27377895]; TJP1 (BioGRID) [PMID 27377895]; TMA16 (BioGRID) [PMID 31076518]; TMOD3 (BioGRID) [PMID 27377895]; TNPO3 (IntAct/BioGRID) [PMID 26496610]; TOE1 (BioGRID) [PMID 31076518]; TOP1 (BioGRID) [PMID 31076518]; TOP2A (BioGRID) [PMID 31076518]; TOP2B (BioGRID) [PMID 31076518]; TOX4 (BioGRID) [PMID 31076518]; TP53 (BioGRID) [PMID 33083020]; TP53BP1 (IntAct/BioGRID) [PMID 19228710, 29656893]; TPM3 (BioGRID) [PMID 31076518]; TRA2A (BioGRID) [PMID 31076518]; TRA2B (BioGRID) [PMID 31076518]; TRIM23 (IntAct/BioGRID) [PMID 22493164]; TRIM24 (BioGRID) [PMID 31753913]; TRIM28 (BioGRID) [PMID 27377895, 31076518]; TRIM8 (IntAct/BioGRID) [PMID 22493164]; TSG101 (IntAct/BioGRID) [PMID 19549727].
RAD18 interacts with TUBA1B (IntAct/BioGRID) [PMID 24981860]; TUBA1C (BioGRID) [PMID 27377895]; TUBB (HPRD) [PMID 16824193]; TULP3 (IntAct/BioGRID) [PMID 28514442, 33187986, 33961781]; TWF1 (BioGRID) [PMID 27377895]; TXNIP (IntAct/BioGRID) [PMID 28514442, 33961781]; UBA1 (IntAct) [PMID 25260751]; UBA2 (BioGRID) [PMID 27377895]; UBB (IntAct/BioGRID) [PMID 24981860, 28506460]; UBC (BioGRID) [PMID 16196087, 17550899, 19285159, 20935496, 22343915, 22742833 and 2 more]; UBE2A (IntAct/BioGRID/HPRD) [PMID 10884424, 10908344, 15359278, 15509568, 16824193, 17108083 and 15 more]; UBE2B (IntAct/DIP/BioGRID/HPRD) [PMID 10884424, 10908344, 15359278, 16824193, 17108083, 17720710 and 20 more]; UBE2C (HPRD) [PMID 17720710]; UBE2D2 (BioGRID) [PMID 29643511]; UBE2E1 (HPRD) [PMID 17720710]; UBE2I (IntAct/BioGRID) [PMID 19549727]; UBE2M (BioGRID) [PMID 28831681]; UBE2N (IntAct/DIP/HPRD) [PMID 17108083, 18316726, 25260751]; UBE2V1 (IntAct) [PMID 25260751]; UBE2V2 (DIP/HPRD) [PMID 17108083, 18316726]; UBE3C (BioGRID/HPRD) [PMID 17720710, 33083020]; UHRF1 (BioGRID) [PMID 31076518]; USP2 (BioGRID) [PMID 25023518]; USP39 (BioGRID) [PMID 31076518]; USP5 (BioGRID) [PMID 24454762].
RAD18 interacts with USP7 (BioGRID) [PMID 25961918, 31796584]; UTRN (BioGRID) [PMID 27377895]; WDR82 (BioGRID) [PMID 31076518]; WRNIP1 (BioGRID) [PMID 19556710, 35110507]; XPC (BioGRID) [PMID 31076518]; XPO1 (BioGRID) [PMID 26673895, 27377895]; XPO5 (BioGRID) [PMID 27377895]; YES1 (BioGRID) [PMID 27377895]; YWHAE (BioGRID) [PMID 27377895]; ZC3H13 (BioGRID) [PMID 31076518]; ZC3H18 (BioGRID) [PMID 31076518]; ZC3H4 (BioGRID) [PMID 31076518]; ZFP41 (IntAct/BioGRID) [PMID 26186194, 28514442, 33961781]; ZFR (BioGRID) [PMID 31076518]; ZMYM2 (BioGRID) [PMID 12776193]; ZMYM3 (BioGRID) [PMID 28242625]; ZNF207 (BioGRID) [PMID 31076518]; ZNF263 (IntAct/BioGRID) [PMID 28514442, 33961781]; ZNF330 (BioGRID) [PMID 34079125]; ZNF501 (IntAct/BioGRID) [PMID 26186194, 28514442, 33961781]; ZNF638 (BioGRID) [PMID 31076518]; ZNF692 (IntAct/BioGRID) [PMID 28514442, 33961781]; ZRANB2 (BioGRID) [PMID 31076518]; ZRSR2P1 (BioGRID) [PMID 31076518].